negative regulation of DNA replication
Dictyostelium discoideum, Gene Ontology annotations

Any process that stops, prevents, or reduces the frequency, rate or extent of DNA replication.

Identifier: GO:0008156
Synonyms: down regulation of DNA replication; down-regulation of DNA replication; downregulation of DNA replication
Parent terms: is a regulation of DNA replication; is a negative regulation of DNA metabolic process
Regulates: negatively regulates DNA replication
Child terms with annotated genes: negative regulation of DNA-templated DNA replication (2)
Aspect: biological process
Evidence codes: ISS sequence or structural similarity

Genes annotated directly (1):
- DDB_G0275929 (hypothetical protein): involved in, ISS

Further genes annotated to more specific terms (2):
- DDB_G0284731 (hypothetical protein)
- DDB_G0287103 (timeless family protein)
